# SBF2-AS1

Organism: Homo sapiens
Source: miEAA, NPInter mature

microRNAs (30):
- hsa-miR-134-5p
- hsa-miR-141-3p
- hsa-miR-15b-5p
- hsa-miR-16-1-3p
- hsa-miR-195-3p
- hsa-miR-200a-5p
- hsa-miR-28-3p
- hsa-miR-3118
- hsa-miR-3139
- hsa-miR-3167
- hsa-miR-320b
- hsa-miR-320c
- hsa-miR-320d
- hsa-miR-330-3p
- hsa-miR-339-5p
- hsa-miR-33a-3p
- hsa-miR-33b-3p
- hsa-miR-340-5p
- hsa-miR-342-3p
- hsa-miR-410-3p
- hsa-miR-424-5p
- hsa-miR-4429
- hsa-miR-486-3p
- hsa-miR-495-3p
- hsa-miR-497-3p
- hsa-miR-501-3p
- hsa-miR-502-5p
- hsa-miR-503-3p
- hsa-miR-5688
- hsa-miR-708-3p
